# Lip fissure

Organism: Homo sapiens
Source: Human Phenotype Ontology gene annotations

A severe crack in a lip. A lip fissure may be painful, may bleed and often is a recurring manifestation.

Genes with this phenotype in their diseases (3):
- GJB2 (gap junction protein beta 2): KID syndrome (ORPHA:477, very rare)
- GJB6 (gap junction protein beta 6): KID syndrome (ORPHA:477, very rare)
- SLC19A1 (solute carrier family 19 member 1): immunodeficiency 114 (OMIM:620603, 2/2)

Identifier: HP:0031250
Parent terms: is a Abnormal lip morphology
